microRNA set: P02744 Fructose galactose metabolism
Species: Mus musculus
Database: miEAA, miRWalk Pathways mature

microRNAs (5):
- mmu-miR-15a-5p
- mmu-miR-122-5p
- mmu-miR-34b-5p
- mmu-miR-541-5p
- mmu-miR-149-5p
